Gene list: COBIMETINIB
Species: Homo sapiens
Database: Enrichr library DGIdb Drug Targets 2024
Set type: protein targets of a drug or compound
Resource: https://dgidb.org/

Genes (10):
- ARAF (A-Raf proto-oncogene, serine/threonine kinase)
- BRAF (B-Raf proto-oncogene, serine/threonine kinase)
- CBL (Cbl proto-oncogene)
- CDKN2A (cyclin dependent kinase inhibitor 2A)
- MAP2K1 (mitogen-activated protein kinase kinase 1)
- MAP2K2 (mitogen-activated protein kinase kinase 2)
- NF1 (neurofibromin 1)
- NRAS (NRAS proto-oncogene, GTPase)
- PIK3CA (phosphatidylinositol-4,5-bisphosphate 3-kinase catalytic subunit alpha)
- RAF1 (Raf-1 proto-oncogene, serine/threonine kinase)
